Phenotype: increased polyadenylated 5S rRNA level during cellular response to phosphate starvation
Species: Schizosaccharomyces pombe
Database: PomBase single-locus phenotype annotations
Description: A cell phenotype observed in the vegetative growth phase of the life cycle in which the amount of mature, polyadenylated 5S rRNA measured in a cell is higher than normal during phosphate starvation.
Identifier: FYPO:0008100
Parent terms: is a increased polyadenylated rRNA level

Genes whose perturbation gives this phenotype (1):
- maf1 (RNA polymerase III-inhibiting protein Maf1): maf1delta (deletion, transcript expression level) PMID:36794724
